Cell differentiation by G alpha (i/o) pathway inferred from mouse Neuro2A model
Homo sapiens, Enrichr library BioPlanet 2019

Set type: genes taking part in a curated pathway
Resource: https://tripod.nih.gov/bioplanet/

Genes (43):
AKT1, AKT2, AKT3, ASAH1, BRAF, CNR1, CREBBP, CRK, DAG1, DRD2, HRAS, HSPG2, HTR1B, ILK, KRAS, MAP2K1, MAP2K2, MAP2K3, MAP2K4, MAP2K5, MAP2K6, MAPK1, NRAS, PDK1, PRKACA,
PRKACB, PRKACG, RAF1, RALA, RALB, RALGDS, RAP1A, RAP1B, RAP1GAP, RAPGEF1, RASGRP1, RASGRP2, RASGRP3, RASGRP4, RPS6KA5, SRC, STAT3, SYNGAP1
